# ZNF827 (zinc finger protein 827)

Organism: Homo sapiens
Source: ChEA3 tissue library, heart
Content: genes co-expressed with the factor in samples of this tissue

Co-expressed genes (300):
DCAF7, TCAF1, MTMR1, RCOR1, FAM120B, SH3YL1, WWC2, N4BP1, ASXL1, BBX, DNAJC18, ULK2, ARL10, ZNF318, ZNF532, NSD3, FBXW2, PIGM, RPRD2, OSBPL9, NAA35, SHROOM3, SEC24B, WIPF2, VPS35,
TTC3, ZBTB5, RSF1, DYNC1I2, FBXO22, CDK19, CBFA2T2, SOCS7, SPIN1, RBM33, ERC1, SERTAD2, PRKAR2A, YME1L1, COIL, ARHGAP32, MSL1, OGG1, ZKSCAN3, ZKSCAN8, ZFR, IREB2, UTP14C, DCAF10, GPATCH8,
TUBGCP4, UPF3A, ACTR8, RBFOX2, TCF12, ABI2, CAPN7, SEC23IP, PBX1, SON, MAGI1, RFX7, KMT5B, ZNF618, ZNF226, ARID4B, MAP3K7, RSPH3, UBE2H, KIF13A, EMSY, NR2C2, MED1, PALS1, FBXO11,
CCDC174, XPO7, USP4, CHD2, RTF1, MED14, ALG9, BTBD7, TLK1, RPL32P3, SYNRG, TARBP1, ENTPD5, SCYL3, KLHL9, TP53BP1, EIF3A, GOPC, RARS2, CTR9, LRRC1, FBXO7, WAC, CACUL1, FOXRED2,
SUDS3, PJA2, TTC17, FIGN, CCDC6, YIPF6, CEP57, ZBED4, CLINT1, GATAD2B, SLC35D1, TNIK, MAP2K4, RBBP9, OSBP, SMARCA1, ATRN, TFDP2, FXR1, PHACTR4, OGT, SEPTIN8, HPS4, ATXN2, NIPBL,
UBXN7, IVNS1ABP, USP7, NCOA6, GPALPP1, MBTPS2, KIAA0753, CKAP5, TMED8, SCAF11, NFYA, RNF111, MAP4K4, CLHC1, BOD1L1, ZNF507, ZNHIT6, WDR48, USP8, NCBP3, PPIL4, ABI1, SIPA1L1, WDR91, RGL1,
ICE1, DNAJC6, ZNF587, ATF7IP, RSPRY1, ANKRD17, AP2B1, DHRS1, LRCH1, NEK1, KMT2E, GALC, YTHDC1, MBD5, GM2A, FBXO21, VEZT, KDM4C, CHD8, TCERG1, TEAD1, RBMS1, FAM193A, TCEANC2, CMTM4,
CTNND1, MLLT10, GGNBP2, FKBP15, LMO4, TNRC6A, PTPRK, LZIC, MTNAP1, MTMR4, MAPK1, STAU1, DDX42, R3HDM1, SUPT20H, IPO9, POGK, FMR1, NEMF, SNX24, RNF8, PIK3C3, FARP1, ATP9A, NPHP3,
EIF2AK1, XPA, TMCC1, RPAP3, ZNF561, SEPTIN6, TMEM39A, CNOT6, KCTD3, PARD3B, SPPL3, S100PBP, RYK, DZIP3, TPR, USP22, PIP4K2B, HNRNPUL1, VPS54, ERMP1, BAZ1B, WASL, HDIP1, PHF21A, UFL1,
FOXJ3, KLHL20, SETD2, APPBP2, TUT4, COX15, ELF2, ASH2L, HIP1, VIRMA, ANAPC5, GON4L, EXOC2, MAN1A2, THG1L, BLOC1S5, MED28, HIF1AN, NHLRC3, CMTR2, ERMARD, SRPK2, TADA2A, NCBP1, HIVEP1,
CHD6, ARNT, KANSL1, CYP2R1, ZNF207, SMAP1, LIN52, HEATR6, CDK13, RNF214, SNX30, SUPT7L, ZNF84, NKAPD1, GOLGA7, SIMC1, RBM26, PRR3, VANGL1, WEE1, DCAF5, RBAK, EXD2, STK39, TPGS2,
KHDC1, LRCH2, ZNF445, SUCO, TP53BP2, ZC3H15, SNAPC3, GIGYF2, XPNPEP1, USP48, PLAGL1, DUSP16, CCNT2, STX7, C2orf68, NOM1, TAMM41, KLHDC10, CEP89, NFATC2, BICRAL, ABRAXAS2, LMBR1, MYEF2, FAM171A1
